GO term: regulation of angiogenesis
Species: Xenopus tropicalis
Database: Gene Ontology annotations
Description: Any process that modulates the frequency, rate or extent of angiogenesis.
Identifier: GO:0045765
Parent terms: is a regulation of anatomical structure morphogenesis; is a regulation of vasculature development
Regulates: regulates angiogenesis
Child terms with annotated genes: negative regulation of angiogenesis (12); positive regulation of angiogenesis (10); regulation of vascular wound healing (1); regulation of sprouting angiogenesis (3)
Aspect: biological process
Evidence codes: IBA biological aspect of ancestor; IEA electronic annotation

Genes annotated directly (2):
- vash1 (vasohibin 1): acts upstream of or within, IEA | involved in, IBA
- vash2 (vasohibin 2): acts upstream of or within, IEA | involved in, IBA

Further genes annotated to more specific terms (25):
sars1 adgrb1 cemip2 kdrl cnmd thbs1 adgrb3 krit1 rapgef3 tek ism1 kdr aggf1 thbs2 ppp1r16b serpine1 adgrb2 mydgf egfl6 gata2 tnmd tie1 serpinf1 aplnr mtdh
